# combined oxidative phosphorylation deficiency 26

Organism: Danio rerio
Source: Alliance of Genome Resources disease annotations
Evidence codes: IEA electronic annotation

A combined oxidative phosphorylation deficiency that has material basis in homozygous or compound heterozygous mutation in the TRMT5 gene on chromosome 14q23.1.

Associated genes (1):
- trmt5 (tRNA methyltransferase 5): implicated via orthology, IEA based on TRMT5 (Hsa)

Identifier: DOID:0111490
Synonyms: COMBINED OXIDATIVE PHOSPHORYLATION DEFECT TYPE 26; COXPD26; peripheral neuropathy with variable spasticity, exercise intolerance, and developmental delay; PNSED; TRMT5-RELATED CONDITION
Parent terms: is a autosomal recessive disease; is a combined oxidative phosphorylation deficiency
